# floor plate development (GO:0033504)

Organism: Danio rerio
Source: FishEnrichr library GO Biological Process GeneRIF Predicted zscore
Set type: genes predicted for the term from their co-expression with genes already linked to it

Genes (108):
ajuba, akap12b, amotl2a, anln, apela, arf1, aspm, aurka, aurkb, bmp2b, bmp3, cad, ccnd1, ccne1, cdc25b, cdh1, cdk1, cdk2, cdt1, cenpw, chd7, ctcf, ctnna1, cyp11a1.1, ddx27,
ddx39ab, dkc1, dld, dtl, dvl2, egf, eif4ebp3l, elavl1a, entpd5a, esco2, etv4, ezh2, fbl, fgfr1a, foxa3, gbx1, gpc4, gspt1l, hcfc1a, hdac1, hells, her1, her7, hmmr, id1,
ihhb, lft1, metap2b, mych, ncapd2, ncaph, nolc1, nucleolin, nusap1, pak4, pard6gb, pcna, pip5k1aa, plk1, plrg1, pou5f3, prmt6, prpf8, rac1a, racgap1, rad21a, rarab, rasl11b, ror2, ruvbl2,
ryk, sae1, sall4, sass6, selenoh, shhb, slc16a1b, slc2a10, slc43a1a, smarca4a, smo, snai1a, snu13b, sox11b, sox19a, sp5l, ssrp1a, stm, tbxta, tdgf1, tnpo2a, top2a, tor1, tp53, ttk,
uhrf1, utp25, vangl2, vox, vrtn, wee1, wnt11, yap1
